# positive regulation of dendrite development

Organism: Homo sapiens
Source: miEAA, miRPathDB GO Biological process mature

microRNAs (2):
- hsa-miR-200b-3p
- hsa-miR-21-5p
